# hereditary spastic paraplegia 74

Organism: Xenopus laevis
Source: Alliance of Genome Resources disease annotations
Evidence codes: IEA electronic annotation

A hereditary spastic paraplegia that has material basis in mutation in the IBA57 gene on chromosome 1q42.

Associated genes (1):
- iba57.S (IBA57, iron-sulfur cluster assembly S homeolog): implicated via orthology, IEA based on IBA57 (Hsa)

Identifier: DOID:0110819
Synonyms: autosomal recessive spastic paraplegia 74; SPG74
Parent terms: is a autosomal recessive disease; is a hereditary spastic paraplegia
